Cystadenoma, Mucinous
Homo sapiens, DisGeNET, all sources

UMLS: C0010635
Class: Neoplastic Process

Score below 0.1, mostly text-mined (15):
- KRAS (KRas proto-oncogene, GTPase)
- TP53 (tumor protein p53)
- BRAF (B-Raf proto-oncogene, serine/threonine kinase)
- CLU (clusterin)
- CTNNB1 (catenin beta 1)
- FH (fumarate hydratase)
- GNAS (GNAS complex locus)
- LTBP1 (latent transforming growth factor beta binding protein 1)
- MUC2 (mucin 2, oligomeric mucus/gel-forming)
- MUC5AC (mucin 5AC, oligomeric mucus/gel-forming)
- PSMB8 (proteasome 20S subunit beta 8)
- TGFB1 (transforming growth factor beta 1)
- VEGFA (vascular endothelial growth factor A)
- REG4 (regenerating family member 4)
- CTU1 (cytosolic thiouridylase subunit 1)
